Organism: Mus musculus (genes given as human orthologs)
Source: Harmonizome dataset MPO Gene-Phenotype Associations
Set type: phenotype
Association: gene-phenotype associations from phenotyping studies of knockout mice
Measurement: association by various assays depending on phenotype

Genes (21):
RAPGEF3, SMAD3, DNASE1, SLC52A2, SPSB2, MEP1B, CD44, WDR83, XXYLT1, MIB2, USP21, NODAL, DDR2, SLC14A2, HBP1, FAM117B, IL1R1, CXCR3, BDKRB2, SYK, UBR1

Gene list: decreased blood urea nitrogen level
low circulating concentration of nitrogen, in the form of urea; commonly used to measure renal function (Mammalian Phenotype Ontology, MP_0005566)
Link: http://www.informatics.jax.org/searches/Phat.cgi?id=MP:0005566
